# Lymphocyte:Blood

Organism: Homo sapiens
Source: Enrichr library CellMarker Augmented 2021
Set type: marker genes of a cell type
Resource: http://biocc.hrbmu.edu.cn/CellMarker/

Genes (100):
ADGRE3, ALOX5AP, ANXA5, AQP9, ARL6IP5, ATP6V0E1, B2M, C1orf162, C3AR1, CAP1, CARD16, CASP1, CCR1, CCR2, CCR5, CD14, CD300C, CD300LB, CD300LF, CD68, CEACAM4, CLEC10A, CLEC12A, CLEC4A, CMKLR1,
CPQ, CSF1R, CTSS, CX3CR1, FBXL5, FCER1G, FCGR1CP, FCGR3A, FCGR3B, FCRL6, FGFBP2, FGL2, FGR, FOLR3, FPR1, FPR2, GBP1, GBP2, GIMAP4, GLIPR1, GLIPR2, GZMH, HCK, HK3, HLA-B,
HLA-C, HLA-E, IFI30, IFNGR1, ITM2B, KLRF1, LILRA1, LILRA3, LILRB2, LITAF, LY86, LY96, MNDA, MS4A14, NAGK, NCF2, NLRC4, OR52K3P, OSCAR, OSTF1, PLEKHO2, PPM1M, PTGER2, RCBTB2, RGS18,
RNASE6, RNF13, RPL7AP64, S100A11, S100A12, SAMHD1, SDCBP, SELPLG, SIGLEC5, SIGLEC7, SIGLEC9, SIRPD, SLAMF8, SLC31A2, STX11, TLR1, TLR2, TLR4, TLR8, TMEM71, TNFAIP6, TREM1, TREML1, TRIM21, TYROBP
